microRNA set: pancreatic A cell differentiation
Species: Homo sapiens
Database: miEAA, miRPathDB GO Biological process mature

microRNAs (5):
hsa-miR-140-5p, hsa-miR-185-5p, hsa-miR-199b-5p, hsa-miR-203a-3p, hsa-miR-9-5p
